GO term: chromatin remodeling
Species: Candida dubliniensis CD36
Database: Gene Ontology annotations
Description: A dynamic process of chromatin reorganization resulting in changes to chromatin structure. These changes allow DNA metabolic processes such as transcriptional regulation, DNA recombination, DNA repair, and DNA replication.
Identifier: GO:0006338
Synonyms: chromatin modeling; chromatin modelling; chromatin remodelling
Parent terms: is a chromatin organization
Child terms with annotated genes: nucleosome organization (5); epigenetic regulation of gene expression (27); transcription elongation-coupled chromatin remodeling (3); DNA repair-dependent chromatin remodeling (2)
Aspect: biological process
Evidence codes: IEA electronic annotation

Genes annotated directly: acts upstream of or within, IEA (9):
ACT1, ASF1, CD36_02740, CD36_04230, CD36_06840, CD36_22890, CD36_40320, CD36_52530, HIR1

Further genes annotated to more specific terms (33):
- ASH2 (Ash2p)
- BDF1 (chromatin-binding protein)
- BRE1 (E3 ubiquitin-protein ligase)
- CD36_01460 (DNA-directed RNA polymerase II subunit RPB2)
- CD36_03160 (chromatin-remodeling ATPase)
- CD36_05420 (uncharacterized protein)
- CD36_07690 (uncharacterized protein)
- CD36_22760 (uncharacterized protein)
- CD36_54250 (transcription elongation factor)
- CD36_54260 (uncharacterized protein)
- CD36_82450 (RSC chromatin remodeling complex ATPase subunit)
- CD36_82750 (uncharacterized protein)
- CDC68 (chromatin-remodeling protein)
- ESA1 (NuA4 histone acetyltransferase complex catalytic subunit)
- GCN5 (histone acetyltransferase)
- HDA1 (histone deacetylase)
- HHO1 (histone)
- HHT2 (histone)
- HHT21 (Hht21p)
- HOS2 (histone deacetylase)
- HSP90 (Hsp90 family chaperone)
- HST1 (histone deacetylase)
- HST2 (histone deacetylase)
- HST3 (NAD-dependent histone deacetylase)
- POB3 (FACT complex subunit)
- POL2 (DNA polymerase epsilon catalytic subunit)
- RAD6 (E2 ubiquitin-conjugating protein)
- RPD31 (histone deacetylase)
- RRP6 (exosome component 3'-5' exonuclease)
- SIN3 (transcriptional regulator)
- SPT5 (transcription elongation factor)
- SPT6 (chromatin-remodeling histone chaperone)
- YDJ1 (type I HSP40 co-chaperone)
